Pancreatic stellate cells, Pancreas
Homo sapiens, ScType database

Tissue: Pancreas

Expressed markers (14):
RGS5, COXFA4L2, DYNLT1, CCN2, SPON2, KRT10, CYGB, PDGFRB, MMP14, GEM, TIMP1, PDGFRA, TGFB1, INHBA
